Transcription factor: RREB1 (ras responsive element binding protein 1)
Species: Homo sapiens
Database: ChEA3 tissue library, endocrine glands
Content: genes co-expressed with the factor in samples of this tissue

Co-expressed genes (300):
BLTP1, ZBTB20, HECTD4, ARID1B, VPS13C, BIRC6, VPS13D, KMT2C, HECTD1, USP34, UTRN, DMXL1, TNRC6B, HERC1, MYCBP2, SETX, RALGAPA1, NFIA, PTPRS, NOPCHAP1, TNS1, KIAA0825, CHD6, SETBP1, YBX1P3,
ERVW-1, RALGAPA2, ALMS1, UBE2CP1, RP11-95J11.1, B4GALNT2, ZNF471, LCLAT1, DDHD1, SYNE2, HTR1DP1, WDR7, MED13L, MYO9A, RANBP2, ABLIM1, AC003989.3, FER, RP11-289A15.1, RP11-848G14.5, MON2, KIAA1671, SZT2, PCM1, FBXO15,
WDFY3, GOLGB1, MDN1, RP11-124L9.2, CFLAR, SNED1, AP000857.2, TIGD1, CPLANE1, FGD6, RP11-220I1.4, RP11-320P11.1, ANKRD30BL, AC124312.1, AC006994.1, APOL4, MTR, NR3C2, THADA, SMAD2, AC003989.4, ADAM32, SPG11, RAB11FIP1P1, AKAP13,
CRYBG3, TRRAP, SPTLC3, RP11-17E4.1, RABGAP1L, RPS26P21, BAZ2B, UBR3, AP000769.1, SHPRH, NCOR1, PHB1P6, RAPH1, INTU, HUWE1, HLA-DPB2, PATJ, RPS20P31, FRK, CDK13, CYP51A1P3, RPL17P17, CLN5, PIKFYVE, CTD-2553L13.7,
SASH1, RP11-317B17.4, VPS13A, BPTF, NF1, HERC2, ATXN1, RP11-106E7.1, RP11-12J10.3, SNTB2, USP9X, KDM4C, RP4-620E11.4, CAPN7, ZSCAN30, DENND4C, CFAP69, HIPK3, RP11-98J23.1, PPP6R3, AKR1B15, RPAP2, SLC5A3, ATP1B1P1, SLA,
BNIP3P42, FCF1P5, FAT4, DOP1A, KY, MRTFB, ZNF460, DDX10P1, ZNF507, CLASP1, NDUFA3P2, ATP9B, ZZEF1, EFCAB6, RPL13P4, MACF1, COL4A4, ADGB, OTUD4P1, NMNAT1P1, AC019070.1, SORL1, RP11-632K20.7, HIPK1, SPEN,
FOCAD, NSD1, AFF1, DNAH7, HSPG2, ZNF91, DOCK1, RP11-1007J8.1, CCDC144A, BMP2KL, RP11-476C8.2, FCRL5, MAGI1, CLASP2, SLC2A3P2, RP11-528A10.2, AC093826.1, ARHGAP31, LIFR, U51561.1, RUFY3, CREBBP, SMG1P1, PIK3C2A, PPP1R8P1,
ERCC6, ZBTB44, EP300, ITSN2, MKRN5P, DOCK5, LRP2, ZNF516, RP11-73M18.11, STK33, COX5BP3, LRP1, ALPK1, CCNL2P1, AC104058.1, ZNF772, N4BP2L2, RP11-277I20.2, ABCC9, ZNF859P, LRP1B, TRIM2, NEBL, TULP4, TRMT9B,
FAM53B, SMG1P3, UBN2, RP11-641C17.3, SSR1P1, PBRM1, NBEAL1, COL4A3, DICER1, DYRK1A, DDX18P5, AC008072.1, BBS9, KIAA1328, CHD9, HINT2P1, MPDZ, RP1-3E10.2, SESN3, STARD13, ACOT11, RAPGEF2, INO80D, PRDX2P3, EPS15,
CEP192, PTPRG, RP11-655B23.1, N4BP2, ITPR1, ZFYVE9, KYNU, RP11-629O1.3, SMG1P5, EPHA3, PFKFB2, BCL2, SCUBE3, PTPN4, KLHL3, GOLGA3, DNAAF9, CCSER1, DNM1P47, RP11-677M14.6, RP11-477L16.2, RP5-979D14.1, H6PD, RP11-73E6.2, AC121251.1,
CCDC7, VPS13B, SCAF8, BRWD1, RPL12P20, RP11-749H20.3, TEX47, OMG, RTEL1P1, CEP350, RP11-8L18.3, ZNF652, RP11-680L20.1, KDM4B, NR2C2, RP3-388M5.8, AC069063.1, NIPBL, NAIP, SLC5A9, RYR2, ARAP2, PTPRB, FAM228B, RP13-36G14.3,
RP11-482L11.1, RP5-1100E15.4, LRBA, TIMP3, AAK1, DDX17, AXIN2, SNRPGP18, RP11-420K10.1, SMAD4, CCDC122, KMT2A, EVI5, NKTR, TASOR2, ELOA3P, ULK4, RP11-1J11.1, GAPDHP39, PRSS48, EFHC1, PBX1, SACK1F, KANK1, SNX13
